LOXL1-AS1
Homo sapiens, Enrichr library lncHUB lncRNA Co-Expression

Set type: genes whose expression correlates most with the named gene across public RNA-seq samples
Resource: https://amp.pharm.mssm.edu/lnchub/

Genes (100):
PDGFC, VASN, IFT70B, LZTS2, SCARF2, MXRA8, SIX5, GPX8, ZNF580, ZFHX3, HDAC7, GLIS2, PRKCI, DYRK1B, COL1A2, SOX12, TWSG1, ARL13B, FSCN2, PXDN, TPM4, TMC4, IFT22, ZNF467, CTF1,
SIX4, COL6A2, IRF2BPL, WTIP, MFAP2, PACS1, TMEM35B, CCDC8, NFIC, CHST14, TMEM179B, KDELR1, DCP1B, CALHM2, RFX1, DOK7, CDR2L, LOXL1, LDB1, OST4, ISLR, IER5L, PRMT2IP, ZFP36L1, NHSL3,
ATRAID, CCDC102A, KCNK15, EMX2, RPRD2, RAI2, ZBTB45, TEAD3, LDOC1, PDLIM7, DRC11, RAB34, RCN2, MXRA5, LAMA5, NBDY, ZNF579, GXYLT2, CIC, WT1, PPDPF, AHDC1, LTBP3, HOXC4, THSD4,
ZBTB8A, THBS3, SMAD6, BCL9, COL6A1, PAX8, CD276, KIAA1217, BCAM, COL8A2, FGF18, C2orf15, VCL, FZD2, EFEMP2, AGBL5, NECTIN2, KLHL14, COL1A1, ZNF618, ZNF503, ROR1, LYPD6B, RPS17, SIN3A
